# TCEA2 (transcription elongation factor A2)

Organism: Homo sapiens
Source: RegNetwork

Targets (18):
- DCAF10 (DDB1 and CUL4 associated factor 10)
- FBF1 (Fas binding factor 1)
- RPA1 (replication protein A1)
- TRAF2 (TNF receptor associated factor 2)
- WDR47 (WD repeat domain 47)
- MARK3 (microtubule affinity regulating kinase 3)
- EAF2 (ELL associated factor 2)
- CDK11B (cyclin dependent kinase 11B)
- GRIPAP1 (GRIP1 associated protein 1)
- CENPT (centromere protein T)
- DNAJB9 (DnaJ heat shock protein family (Hsp40) member B9)
- TAX1BP3 (Tax1 binding protein 3)
- CAMKV (CaM kinase like vesicle associated)
- SH3GL2 (SH3 domain containing GRB2 like 2, endophilin A1)
- MAGEA11 (MAGE family member A11)
- CCSER2 (coiled-coil serine rich protein 2)
- AKT1S1 (AKT1 substrate 1)
- GTF2B (general transcription factor IIB)
